Organism: Gallus gallus
Source: Gene Ontology annotations
Aspect: biological process
Evidence codes: IEA electronic annotation

Genes annotated directly: involved in, IEA (8):
EPHB3 FADD FGF10 FOXE1 HAND2 HES1 PPP1R36 SHH

Further genes annotated to more specific terms (1):
FOXN1

GO term: thymus development
The process whose specific outcome is the progression of the thymus over time, from its formation to the mature structure. The thymus is a symmetric bi-lobed organ involved primarily in the differentiation of immature to mature T cells, with unique vascular, nervous, epithelial, and lymphoid cell components.
Identifier: GO:0048538
Parent terms: is a hematopoietic or lymphoid organ development; is a gland development
Child terms with annotated genes: thymus epithelium morphogenesis (1)
